Transcription factor: CCDC169-SOHLH2 (CCDC169-SOHLH2 readthrough)
Species: Homo sapiens
Database: ChEA3 tissue library, muscle
Content: genes co-expressed with the factor in samples of this tissue

Co-expressed genes (300):
F13A1, TTC24, RASSF4, PACSIN1, ADAMTS7P3, DCLK1, SHF, IFFO1, ELAVL2, MYMK, AQP3, GPR153, AIRE, TAS1R1, PIPOX, MMP11, CCNY, CTD-2195M15.1, CEACAM16, ARNT2, PLEKHG5, TUBA1A, MYBPH, BCAS1, RAB15,
HES6, SLC44A3, IGSF23, MRAS, GRAMD2B, DNALI1, CLIC4, PLIN3, CDK2AP1, MAP3K7, CH507-42P11.2, MFSD2A, ST8SIA2, ADGRG5, ASH2LP1, VASH2, NES, AIF1L, CORO7, CDK5R1, HHAT, EXOC3L4, KIF5B, ADGRA1, PURB,
PKP1, TUBB6, CSDC2, DMBT1, ZNF668, KRT80, MAP1A, INPPL1, TMX3, IGLVI-63, RP11-703I16.3, CHRNA1, FOLR1, CDK18, ABLIM3, SEMA4C, FMNL1, ACSL4, UBE2Q2, MYCL, SNX18, SOHLH2, PRUNE2, NCAM1, FADS3,
AZIN2, HEYL, MOB1B, RASGRF1, CD82, IGFBPL1, SPATS2L, C6orf15, ADORA1, TMEM72, S100A16, TRAM1L1, CASP3, AC010878.3, CASS4, MEGF10, FLVCR2, DYNC1I2, GPC2, TAMALIN, CH507-9B2.2, CHRD, KLHL2, SYT6, MTSS2,
RP1-186E20.1, VDR, RSPH1, RPTN, ZBTB7C, CCDC54, RTN4, FCHSD2, ADAMTS14, ARL6IP5, CYB5B, MICAL1, ANXA6, ANKRD10, HTR3E, SHD, WWTR1, EGLN3, CSGALNACT2, THSD1, SFXN3, PLXNA1, LMO7, MYOG, CTNNA1,
COMMD5, RGMB, C1orf216, KCNA10, PRMT2, GLRB, SNX12, PHLDA3, CHRM4, CLLU1-AS1, NCDN, AC093616.4, S100A4, SCCPDH, OXCT2, CHD3, ENO1P2, VAMP5, TADA3, DLL1, PGBD5, EXOC7, GSKIP, EIF2AP4, CHRNG,
ARHGAP12, SNAPC5P1, ITGA4, UTS2R, YPEL5, SCN8A, ARL4D, XG, MAL, C4orf46, PEA15, WFDC10B, LCNL1, VMA22, AHRR, DIMT1, SULF1, PGD, TRMT112P5, HNRNPH2, CHIT1, IGFL1P1, ZNF287, ZNF300, C1QTNF5,
PNPLA3, LIMA1, DSTNP1, GDPD5, FTSJ1, ITGA6, SERINC2, M6PR, BAG2, MAP3K7CL, LDLRAD3, JPT1, MORF4L1, SYT8, TTC9, CH507-42P11.8, EXOG, LPCAT4, PHETA1, RAPSN, STYK1, SH2D7, PPM1E, RMDN2, C14orf132,
MAP4K4, ELOCP19, CUZD1, CTDSPL, STK38, AJUBA, SSX2IP, RAPH1, STX10, B2M, RNF11, RP11-170N16.2, TDP2, SPG21, ADCK5, EDA2R, CD63, CBX3P2, LFNG, C1QL4, ZMAT3, TNFRSF25, PRR5, FDPS, GAB2,
SERINC1, GALNT1, ARMCX1, SEPTIN9, SLC30A1, ARHGEF2, UBLCP1, DOK7, KCNH1, KANK2, RAP1GDS1, BOK, C10orf55, ITGA7, MOXD1, RRAS2, PPFIA4, SEPTIN2, KCNK2, DEPDC7, IGKV2-23, OSBPL3, NTM, PSD2, TNNT2,
PNMA1, TRAF7, KLF5, CHN1, VPS37B, TMEM50A, RP11-463D19.2, CALU, GALNT7, NARS1, HMGN4, BBS10, GRB2, ZNF815P, NCKAP5L, PPM1F, DNAJC14, NCS1, ADH5, WASHC2A, PORCN, RIC8A, DERA, PLRG1, NDUFAF4P3,
PRNP, CMTR2, RP4-733B9.1, AP000349.1, AP000349.2, TBC1D19, DOK3, UBA3, WASHC2C, RP11-386I14.3, TRAF4, PI4K2A, TRAFD1, ZMPSTE24, SNX6, AGPAT5, SAP30, NDP, RBP1, TMEM169, C3orf80, ATAT1, JAM3, SPIN3, ITGB1
